# Tight junction (part 2 of 2)

Organism: Homo sapiens
Source: miEAA, KEGG mature

microRNAs, continued:
hsa-miR-6833-5p, hsa-miR-3133, hsa-miR-1226-5p, hsa-miR-7157-5p, hsa-miR-141-5p, hsa-miR-548x-3p, hsa-miR-4660, hsa-miR-3190-3p, hsa-miR-135a-5p, hsa-miR-5572, hsa-miR-6516-3p, hsa-miR-802, hsa-miR-3158-5p, hsa-miR-564, hsa-miR-4726-5p, hsa-miR-597-3p, hsa-miR-670-5p, hsa-miR-498-5p, hsa-miR-16-2-3p, hsa-miR-548j-5p, hsa-miR-6767-3p, hsa-miR-6515-3p, hsa-miR-519e-5p, hsa-miR-548aq-5p, hsa-miR-4694-3p,
hsa-miR-519a-5p, hsa-miR-4769-3p, hsa-miR-616-3p, hsa-miR-6849-3p, hsa-miR-3688-3p, hsa-miR-4496, hsa-miR-4661-3p, hsa-miR-650, hsa-miR-4666a-3p, hsa-miR-891a-3p, hsa-miR-3154, hsa-miR-589-3p, hsa-miR-1206, hsa-miR-197-3p, hsa-miR-6864-5p, hsa-miR-525-3p, hsa-miR-6761-5p, hsa-miR-129-5p, hsa-miR-3119, hsa-miR-92a-1-5p, hsa-miR-548v, hsa-miR-3183, hsa-miR-6086, hsa-let-7g-5p, hsa-miR-4483,
hsa-miR-1976, hsa-miR-4662a-5p, hsa-miR-582-3p, hsa-miR-548a-5p, hsa-miR-122b-5p, hsa-miR-5196-5p, hsa-miR-654-5p, hsa-miR-524-3p, hsa-miR-3928-5p, hsa-miR-6817-5p, hsa-miR-508-5p, hsa-miR-5700, hsa-miR-4790-3p, hsa-miR-200b-5p, hsa-miR-4705, hsa-miR-302d-5p, hsa-miR-106a-5p, hsa-let-7i-5p, hsa-miR-5697, hsa-miR-664b-5p, hsa-miR-4682, hsa-miR-6802-5p, hsa-miR-2467-5p, hsa-miR-3972, hsa-miR-29b-1-5p,
hsa-miR-940, hsa-miR-3678-3p, hsa-miR-496, hsa-miR-1293, hsa-miR-5691, hsa-miR-345-5p, hsa-miR-3074-3p, hsa-miR-6795-5p, hsa-miR-548ak, hsa-miR-181a-5p, hsa-miR-4640-5p, hsa-miR-1224-5p, hsa-miR-4519, hsa-miR-3665, hsa-miR-4756-3p, hsa-miR-31-3p, hsa-miR-6499-3p, hsa-miR-371a-5p, hsa-miR-6798-5p, hsa-miR-6856-5p, hsa-miR-6775-3p, hsa-miR-761, hsa-miR-338-5p, hsa-miR-204-5p, hsa-miR-548b-5p,
hsa-miR-6772-5p, hsa-miR-487a-3p, hsa-miR-376a-3p, hsa-miR-3662, hsa-miR-4632-5p, hsa-miR-6880-5p, hsa-miR-135b-5p, hsa-miR-513a-5p, hsa-miR-4638-5p, hsa-miR-4796-3p, hsa-miR-6513-3p, hsa-miR-4677-5p, hsa-miR-6877-3p, hsa-miR-548t-3p, hsa-miR-1244, hsa-miR-5197-5p, hsa-miR-5006-3p, hsa-miR-484, hsa-miR-892c-3p, hsa-miR-654-3p, hsa-miR-6754-5p, hsa-miR-6514-5p, hsa-miR-642b-3p, hsa-miR-577, hsa-miR-337-3p,
hsa-miR-5003-3p, hsa-miR-4635, hsa-miR-323b-5p, hsa-miR-99b-3p, hsa-miR-4745-5p, hsa-miR-18a-5p, hsa-miR-30b-3p, hsa-miR-675-5p, hsa-miR-4422, hsa-miR-493-3p, hsa-miR-1224-3p, hsa-miR-3605-5p, hsa-miR-6862-3p, hsa-miR-383-3p, hsa-miR-6073, hsa-miR-1270, hsa-miR-4510, hsa-miR-7162-3p, hsa-miR-4505, hsa-miR-6511b-5p, hsa-miR-130a-3p, hsa-miR-152-5p, hsa-miR-576-5p, hsa-miR-7-2-3p, hsa-miR-2278,
hsa-miR-4316, hsa-miR-4471, hsa-miR-519c-3p, hsa-miR-8077, hsa-miR-3124-3p, hsa-miR-23a-3p, hsa-miR-125a-5p, hsa-miR-6771-5p, hsa-miR-30e-5p, hsa-miR-7705, hsa-miR-4680-3p, hsa-miR-548c-3p, hsa-miR-3663-5p, hsa-miR-5698, hsa-miR-6829-3p, hsa-miR-5582-3p, hsa-miR-103a-3p, hsa-miR-576-3p, hsa-miR-6879-5p, hsa-miR-875-3p, hsa-miR-4742-5p, hsa-miR-4455, hsa-miR-4725-3p, hsa-miR-4428, hsa-miR-4538,
hsa-miR-223-5p, hsa-miR-503-5p, hsa-miR-5692b, hsa-miR-1234-3p, hsa-miR-1227-5p, hsa-miR-5695, hsa-miR-1253, hsa-miR-1267, hsa-miR-6796-3p, hsa-miR-5004-3p, hsa-miR-520e-3p, hsa-miR-518f-5p, hsa-miR-6822-3p, hsa-miR-6790-3p, hsa-miR-769-3p, hsa-miR-128-1-5p, hsa-miR-6883-5p, hsa-miR-8068, hsa-miR-301a-3p, hsa-miR-548av-3p, hsa-miR-488-3p, hsa-miR-4776-3p, hsa-miR-23b-3p, hsa-miR-889-5p, hsa-miR-520d-3p,
hsa-miR-148b-3p, hsa-miR-6834-5p, hsa-miR-219a-1-3p, hsa-miR-340-3p, hsa-miR-3620-3p, hsa-miR-4713-5p, hsa-miR-6165, hsa-miR-1227-3p, hsa-miR-6506-5p, hsa-miR-6843-3p, hsa-miR-5003-5p, hsa-miR-4526, hsa-miR-4687-3p, hsa-miR-548ax, hsa-miR-302a-3p, hsa-miR-6821-5p, hsa-miR-548u, hsa-miR-4433b-5p, hsa-miR-4649-3p, hsa-miR-221-5p, hsa-miR-3155b, hsa-miR-4531, hsa-miR-182-5p, hsa-miR-548y, hsa-miR-6808-3p,
hsa-miR-1243, hsa-miR-8062, hsa-miR-5195-3p, hsa-miR-3921, hsa-miR-4795-5p, hsa-miR-4699-5p, hsa-miR-6824-3p, hsa-miR-6739-3p, hsa-miR-4771, hsa-miR-146b-5p, hsa-miR-4767, hsa-miR-1323, hsa-miR-6857-5p, hsa-miR-4701-3p, hsa-miR-4697-3p, hsa-miR-6858-5p, hsa-miR-6749-3p, hsa-miR-519b-3p, hsa-miR-4432, hsa-miR-493-5p, hsa-miR-342-3p, hsa-miR-222-3p, hsa-miR-5580-5p, hsa-miR-6505-5p, hsa-miR-3674,
hsa-miR-1279, hsa-miR-3174, hsa-miR-4473, hsa-miR-4470, hsa-miR-590-3p, hsa-miR-10a-5p, hsa-miR-4738-3p, hsa-miR-4755-3p, hsa-miR-4676-5p, hsa-miR-106b-3p, hsa-miR-7151-3p, hsa-miR-374c-5p, hsa-miR-6734-3p, hsa-miR-574-3p, hsa-miR-6764-3p, hsa-miR-519d-5p, hsa-miR-555, hsa-miR-30e-3p, hsa-miR-4300, hsa-miR-4286, hsa-miR-3152-3p, hsa-miR-4307, hsa-miR-3149, hsa-miR-548e-5p, hsa-miR-6853-3p,
hsa-miR-449a, hsa-miR-4284, hsa-miR-4670-3p, hsa-miR-641, hsa-miR-627-5p, hsa-miR-4721, hsa-miR-646, hsa-miR-21-5p, hsa-miR-152-3p, hsa-miR-4659b-3p, hsa-miR-3120-5p, hsa-miR-5706, hsa-miR-520g-5p, hsa-miR-6875-5p, hsa-miR-9500, hsa-miR-138-5p, hsa-miR-1260a, hsa-miR-2392, hsa-miR-3689b-3p, hsa-miR-3692-3p, hsa-miR-30c-1-3p, hsa-miR-183-5p, hsa-miR-4747-3p, hsa-miR-3680-3p, hsa-miR-603,
hsa-miR-1-3p, hsa-miR-6862-5p, hsa-miR-6089, hsa-miR-4326, hsa-miR-4312, hsa-miR-3166, hsa-miR-593-3p, hsa-miR-186-3p, hsa-miR-5187-3p, hsa-miR-3201, hsa-miR-1261, hsa-miR-4469, hsa-miR-4317, hsa-miR-636, hsa-miR-3141, hsa-miR-6127, hsa-miR-323b-3p, hsa-miR-6510-3p, hsa-miR-4529-5p, hsa-miR-6885-3p, hsa-miR-1468-3p, hsa-miR-8057, hsa-miR-548f-3p, hsa-miR-218-5p, hsa-miR-548g-5p,
hsa-miR-519a-3p, hsa-miR-323a-3p, hsa-miR-7106-5p, hsa-miR-211-3p, hsa-miR-515-5p, hsa-miR-1178-5p, hsa-miR-548at-5p, hsa-miR-331-5p, hsa-miR-1915-5p, hsa-miR-6734-5p, hsa-miR-3917, hsa-miR-29b-3p, hsa-miR-4269, hsa-miR-610, hsa-miR-1306-3p, hsa-miR-6516-5p, hsa-miR-1277-5p, hsa-miR-3189-5p, hsa-miR-491-5p, hsa-miR-6748-3p, hsa-miR-135a-3p, hsa-miR-4783-5p, hsa-miR-4646-5p, hsa-miR-4651, hsa-miR-191-3p,
hsa-miR-3164, hsa-miR-329-3p, hsa-miR-4709-3p, hsa-miR-6801-3p, hsa-miR-4639-5p, hsa-miR-548ay-3p, hsa-miR-1252-3p, hsa-miR-324-5p, hsa-miR-3150b-3p, hsa-miR-549a-3p, hsa-miR-6871-3p, hsa-miR-376b-3p, hsa-miR-122-5p, hsa-miR-6800-3p, hsa-miR-202-3p, hsa-let-7a-3p, hsa-miR-3940-5p, hsa-miR-6784-3p, hsa-miR-383-5p, hsa-miR-4299, hsa-miR-154-5p, hsa-miR-345-3p, hsa-miR-361-3p, hsa-miR-363-3p, hsa-miR-146b-3p,
hsa-miR-424-5p, hsa-miR-7152-3p, hsa-miR-211-5p, hsa-miR-34b-5p, hsa-miR-593-5p, hsa-miR-548aj-3p, hsa-miR-3117-5p, hsa-miR-4698, hsa-miR-944, hsa-miR-1295b-5p, hsa-miR-5589-5p, hsa-miR-6895-3p, hsa-miR-4497, hsa-miR-548at-3p, hsa-miR-665, hsa-miR-3648, hsa-miR-578, hsa-miR-6873-5p, hsa-miR-4722-5p, hsa-miR-4673, hsa-miR-6836-3p, hsa-miR-548d-5p, hsa-miR-548b-3p, hsa-miR-7110-3p, hsa-miR-6499-5p,
hsa-miR-8065, hsa-miR-4723-3p, hsa-miR-937-5p, hsa-miR-6827-3p, hsa-miR-1285-3p, hsa-miR-519d-3p, hsa-miR-6778-5p, hsa-miR-548ay-5p, hsa-miR-6771-3p, hsa-miR-586, hsa-miR-5683, hsa-miR-4746-5p, hsa-miR-874-3p, hsa-miR-208b-5p, hsa-miR-4528, hsa-miR-4657, hsa-miR-4530, hsa-miR-500b-3p, hsa-miR-6719-3p, hsa-miR-375-3p, hsa-miR-411-5p, hsa-miR-6788-5p, hsa-miR-6881-5p, hsa-miR-656-3p, hsa-miR-221-3p,
hsa-miR-4749-3p, hsa-miR-7107-5p, hsa-miR-3120-3p, hsa-miR-4537, hsa-miR-8085, hsa-miR-4735-5p, hsa-miR-4760-5p, hsa-miR-1237-5p, hsa-miR-4314, hsa-miR-4691-3p, hsa-miR-6511a-3p, hsa-miR-185-5p, hsa-miR-361-5p, hsa-miR-6801-5p, hsa-miR-1298-5p, hsa-miR-548ad-5p, hsa-miR-6085, hsa-miR-4706, hsa-miR-1275, hsa-miR-6819-5p, hsa-miR-4646-3p, hsa-miR-4534, hsa-miR-6812-5p, hsa-miR-497-3p, hsa-miR-320c,
hsa-miR-7109-5p, hsa-miR-4715-3p, hsa-miR-4686, hsa-miR-7703, hsa-miR-6501-5p, hsa-miR-6715a-3p, hsa-miR-1538, hsa-miR-589-5p, hsa-miR-6796-5p, hsa-miR-369-3p, hsa-miR-4447, hsa-miR-3173-5p, hsa-miR-372-5p, hsa-miR-4766-3p, hsa-miR-1343-5p, hsa-miR-605-3p, hsa-miR-208a-3p, hsa-miR-1304-3p, hsa-miR-367-5p, hsa-miR-2114-5p, hsa-miR-4301, hsa-miR-450a-2-3p, hsa-miR-4784, hsa-miR-188-5p, hsa-miR-3670,
hsa-miR-5100, hsa-miR-19b-1-5p, hsa-miR-185-3p, hsa-miR-8069, hsa-miR-548aj-5p, hsa-miR-645, hsa-miR-144-3p, hsa-miR-3191-5p, hsa-miR-4287, hsa-miR-548am-5p, hsa-miR-5589-3p, hsa-miR-6759-5p, hsa-miR-2355-5p, hsa-miR-5008-5p, hsa-miR-146a-3p, hsa-miR-3912-3p, hsa-miR-4652-5p, hsa-miR-6765-3p, hsa-miR-548au-5p, hsa-miR-599, hsa-miR-4288, hsa-miR-133a-5p, hsa-miR-6083, hsa-miR-548ac, hsa-miR-4715-5p,
hsa-miR-6741-3p, hsa-miR-5189-5p, hsa-miR-519b-5p, hsa-miR-1228-5p, hsa-miR-6790-5p, hsa-miR-127-5p, hsa-miR-584-5p, hsa-miR-6785-5p, hsa-miR-16-1-3p, hsa-miR-6853-5p, hsa-miR-4716-3p, hsa-miR-6778-3p, hsa-miR-93-3p, hsa-miR-4295, hsa-miR-4653-5p, hsa-miR-3978, hsa-miR-605-5p, hsa-miR-377-3p, hsa-miR-744-5p, hsa-miR-5010-3p, hsa-miR-7844-5p, hsa-miR-6764-5p, hsa-miR-544a, hsa-miR-625-5p, hsa-miR-3944-5p,
hsa-miR-4425, hsa-miR-299-3p, hsa-miR-548ae-5p, hsa-miR-4633-3p, hsa-miR-6866-3p, hsa-miR-27a-3p, hsa-miR-4449, hsa-miR-4472, hsa-miR-511-3p, hsa-miR-6859-5p, hsa-miR-3609, hsa-miR-377-5p, hsa-miR-5190, hsa-miR-1182, hsa-miR-3122, hsa-miR-4803, hsa-miR-2115-5p, hsa-miR-4697-5p, hsa-miR-302c-5p, hsa-miR-4311, hsa-miR-4723-5p, hsa-miR-3127-5p, hsa-miR-561-3p, hsa-miR-330-5p, hsa-miR-450b-5p,
hsa-miR-4467, hsa-miR-518a-5p, hsa-miR-218-2-3p, hsa-miR-5583-3p, hsa-miR-548g-3p, hsa-miR-5579-5p, hsa-miR-6819-3p, hsa-miR-4756-5p, hsa-miR-4441, hsa-miR-2116-3p, hsa-miR-887-5p, hsa-miR-518d-5p, hsa-miR-562, hsa-miR-34b-3p, hsa-miR-2115-3p, hsa-miR-15a-3p, hsa-miR-587, hsa-miR-1295a, hsa-miR-941, hsa-miR-4446-3p, hsa-miR-6822-5p, hsa-miR-767-3p, hsa-miR-4731-3p, hsa-miR-6891-3p, hsa-miR-24-3p,
hsa-miR-1268b, hsa-miR-652-3p, hsa-miR-6838-3p, hsa-miR-2861, hsa-miR-130b-5p, hsa-miR-5703, hsa-miR-154-3p, hsa-miR-15b-3p, hsa-miR-326, hsa-miR-7150, hsa-miR-597-5p, hsa-miR-6768-5p, hsa-miR-6074, hsa-miR-6865-3p, hsa-miR-3192-5p, hsa-miR-548ah-3p, hsa-miR-520d-5p, hsa-miR-769-5p, hsa-miR-585-3p, hsa-miR-4478, hsa-miR-526a-5p, hsa-miR-1324, hsa-miR-766-5p, hsa-miR-4668-5p, hsa-miR-516a-3p,
hsa-miR-30d-5p, hsa-miR-4770, hsa-miR-3689a-3p, hsa-miR-6871-5p, hsa-miR-632, hsa-miR-6736-5p, hsa-miR-6781-5p, hsa-miR-3943, hsa-miR-3686, hsa-miR-6831-5p, hsa-miR-34c-5p, hsa-miR-105-5p, hsa-miR-3176, hsa-miR-6830-5p, hsa-miR-4779, hsa-miR-2277-5p, hsa-miR-193b-3p, hsa-miR-552-3p, hsa-miR-302b-5p, hsa-miR-219b-3p, hsa-miR-6512-5p, hsa-miR-7-1-3p, hsa-miR-1296-5p, hsa-miR-3160-5p, hsa-miR-6878-5p,
hsa-miR-4448, hsa-miR-4749-5p, hsa-miR-4656, hsa-miR-7152-5p, hsa-miR-888-5p, hsa-miR-181c-5p, hsa-miR-4536-5p, hsa-miR-93-5p, hsa-miR-451a, hsa-miR-363-5p, hsa-miR-296-3p, hsa-miR-9-5p, hsa-miR-6829-5p, hsa-miR-378a-5p, hsa-miR-4688, hsa-miR-1825, hsa-miR-3973, hsa-miR-3074-5p, hsa-miR-548c-5p, hsa-miR-7112-3p, hsa-miR-4464, hsa-miR-3619-5p, hsa-miR-122b-3p, hsa-miR-7155-3p, hsa-miR-6735-3p,
hsa-miR-6768-3p, hsa-miR-4804-3p, hsa-miR-6738-3p, hsa-miR-142-5p, hsa-miR-126-3p, hsa-miR-4276, hsa-miR-6758-5p, hsa-miR-9-3p, hsa-miR-1250-3p, hsa-miR-1268a, hsa-miR-3679-3p, hsa-miR-16-5p, hsa-miR-4423-5p, hsa-miR-5696, hsa-miR-7855-5p, hsa-miR-6780b-5p, hsa-miR-3160-3p, hsa-miR-125b-2-3p, hsa-miR-8054, hsa-miR-6876-5p, hsa-miR-1827, hsa-miR-3646, hsa-miR-3675-5p, hsa-miR-30b-5p, hsa-miR-451b,
hsa-miR-4663, hsa-miR-539-5p, hsa-miR-664b-3p, hsa-miR-1262, hsa-miR-181b-5p, hsa-miR-6818-5p, hsa-miR-101-5p, hsa-miR-4728-3p, hsa-miR-7113-5p, hsa-miR-5692a, hsa-miR-3175, hsa-miR-141-3p, hsa-miR-7114-3p, hsa-miR-8055, hsa-miR-6867-5p, hsa-miR-4645-3p, hsa-miR-371b-5p, hsa-miR-6730-3p, hsa-miR-6783-5p, hsa-miR-6746-3p, hsa-miR-548az-3p, hsa-miR-625-3p, hsa-miR-6721-5p, hsa-miR-548o-5p, hsa-miR-3679-5p,
hsa-miR-3136-3p, hsa-miR-4797-5p, hsa-miR-892b, hsa-miR-1470, hsa-miR-4477a, hsa-miR-5681b, hsa-miR-548am-3p, hsa-miR-5000-5p, hsa-miR-3615, hsa-miR-4650-5p, hsa-miR-520a-3p, hsa-miR-766-3p, hsa-miR-877-3p, hsa-miR-5009-3p, hsa-miR-5591-5p, hsa-miR-4522, hsa-miR-7112-5p, hsa-miR-153-3p, hsa-miR-4649-5p, hsa-miR-8071, hsa-miR-26b-3p, hsa-miR-6782-5p, hsa-miR-6828-5p, hsa-miR-4433a-5p, hsa-miR-548bb-5p,
hsa-miR-4329, hsa-miR-613, hsa-miR-8061, hsa-miR-609, hsa-miR-192-5p, hsa-miR-10b-5p, hsa-miR-6787-3p, hsa-miR-200c-3p, hsa-miR-4693-3p, hsa-miR-6845-5p, hsa-miR-6729-3p, hsa-miR-196b-5p, hsa-miR-193b-5p, hsa-miR-6791-3p, hsa-miR-7162-5p, hsa-miR-541-5p, hsa-miR-612, hsa-miR-3188, hsa-miR-6883-3p, hsa-miR-3689c, hsa-miR-100-5p, hsa-miR-133a-3p, hsa-miR-513a-3p, hsa-miR-544b, hsa-miR-6845-3p,
hsa-miR-3668, hsa-miR-4268, hsa-miR-4438, hsa-miR-6816-3p, hsa-miR-8485, hsa-miR-6769b-3p, hsa-miR-4764-3p, hsa-miR-7111-3p, hsa-miR-3684, hsa-miR-137-3p, hsa-miR-4791, hsa-miR-6792-3p, hsa-miR-6884-3p, hsa-miR-206, hsa-miR-6870-3p, hsa-miR-3622b-3p, hsa-miR-3691-3p, hsa-miR-3681-3p, hsa-miR-3910, hsa-miR-504-5p, hsa-miR-4456, hsa-miR-1322, hsa-miR-4675, hsa-miR-4671-3p, hsa-miR-1289,
hsa-miR-6832-5p, hsa-miR-149-3p, hsa-miR-4435, hsa-miR-2110, hsa-miR-4315, hsa-miR-6081, hsa-miR-372-3p, hsa-miR-1912-3p, hsa-miR-2113, hsa-miR-758-3p, hsa-miR-1179, hsa-miR-1266-3p, hsa-miR-509-3p, hsa-miR-19a-3p, hsa-miR-548l, hsa-miR-548ao-3p, hsa-miR-3151-5p, hsa-miR-1299, hsa-miR-301b-5p, hsa-miR-188-3p, hsa-miR-556-5p, hsa-miR-5088-3p, hsa-miR-139-5p, hsa-miR-3163, hsa-miR-1471,
hsa-miR-20a-5p, hsa-miR-6891-5p, hsa-miR-6887-3p, hsa-miR-3135a, hsa-miR-939-5p, hsa-miR-4281, hsa-miR-1271-3p, hsa-miR-6821-3p, hsa-miR-1236-3p, hsa-miR-1185-5p, hsa-miR-3913-5p, hsa-miR-4719, hsa-miR-6722-3p, hsa-miR-548bb-3p, hsa-miR-365b-3p, hsa-miR-3065-3p, hsa-miR-4768-3p, hsa-miR-4446-5p, hsa-miR-1207-3p, hsa-miR-146a-5p, hsa-miR-548ar-3p, hsa-miR-2116-5p, hsa-miR-95-5p, hsa-miR-4711-5p, hsa-miR-7515,
hsa-miR-876-3p, hsa-miR-512-3p, hsa-miR-4753-3p, hsa-miR-553, hsa-miR-1285-5p, hsa-miR-8087, hsa-miR-516b-3p, hsa-miR-452-3p, hsa-miR-640, hsa-miR-4433b-3p, hsa-miR-1296-3p, hsa-miR-4740-3p, hsa-miR-4500, hsa-miR-4802-3p, hsa-miR-130b-3p, hsa-miR-4421, hsa-miR-5680, hsa-miR-4653-3p, hsa-miR-1180-3p, hsa-miR-548ab, hsa-miR-302d-3p, hsa-miR-3666, hsa-miR-5585-3p, hsa-miR-4257, hsa-miR-6847-3p,
hsa-miR-520a-5p, hsa-miR-6806-3p, hsa-miR-3927-3p, hsa-miR-6743-5p, hsa-miR-4291, hsa-miR-374a-3p
